# tyrosine-tRNA ligase activity

Organism: Arabidopsis thaliana
Source: Gene Ontology annotations
Aspect: molecular function
Evidence codes: IBA biological aspect of ancestor; IEA electronic annotation; ISS sequence or structural similarity

Catalysis of the reaction: L-tyrosine + ATP + tRNA(Tyr) = L-tyrosyl-tRNA(Tyr) + AMP + diphosphate + 2 H+.

Genes annotated directly (3):
- AT2G33840 (Tyrosyl-tRNA synthetase, class Ib, bacterial/mitochondrial): enables, IEA; IBA
- AT1G28350 (Nucleotidylyl transferase superfamily protein): enables, IEA; IBA
- EMB2768 (Tyrosyl-tRNA synthetase, class Ib, bacterial/mitochondrial): enables, IEA; ISS; IBA

Identifier: GO:0004831
Synonyms: tyrosyl-tRNA synthetase activity
Parent terms: is a aminoacyl-tRNA ligase activity
